# racemase and epimerase activity, acting on carbohydrates and derivatives

Organism: Candida albicans SC5314
Source: Gene Ontology annotations
Aspect: molecular function
Evidence codes: IEA electronic annotation

Catalysis of a reaction that alters the configuration of one or more chiral centers in a carbohydrate molecule.

Genes annotated directly (1):
- CAALFM_C700150WA (ribulose-phosphate 3-epimerase): enables, IEA

Further genes annotated to more specific terms (2):
GAL10, CAALFM_C501230CA

Identifier: GO:0016857
Parent terms: is a racemase and epimerase activity
Child terms with annotated genes: UDP-glucose 4-epimerase activity (1); D-ribulose-phosphate 3-epimerase activity (1); glucose-6-phosphate 1-epimerase activity (1)
